Set: Senile Angioma
Species: Homo sapiens
Database: Harmonizome dataset DisGeNET Gene-Disease Associations
Link: https://www.disgenet.org/browser/0/1/0/C0343082
Set type: disease
Association: gene-disease associations curated from genetic association studies
Measurement: genetic association by data aggregation from genome-wide association and other genetic association studies

Genes (7):
- CCNE1 (cyclin E1)
- GNA14 (G protein subunit alpha 14)
- GNAQ (G protein subunit alpha q)
- MAP2K1 (mitogen-activated protein kinase kinase 1)
- PTEN (phosphatase and tensin homolog)
- GNA11 (G protein subunit alpha 11)
- NOS2 (nitric oxide synthase 2)
